Organism: Mus musculus
Source: MSigDB 2026.2.Mm, Mammalian Phenotype Ontology

Members (21):
- Sirt1 (sirtuin 1)
- Frem1 (Fras1 related extracellular matrix protein 1)
- Bmp7 (bone morphogenetic protein 7)
- Vsx2 (visual system homeobox 2)
- Kat14 (lysine acetyltransferase 14)
- Scd1 (stearoyl-Coenzyme A desaturase 1)
- Spns2 (SPNS lysolipid transporter 2, sphingosine-1-phosphate)
- Mitf (melanogenesis associated transcription factor)
- Atp1b2 (ATPase, Na+/K+ transporting, beta 2 polypeptide)
- Pitx3 (paired-like homeodomain transcription factor 3)
- Gli3 (GLI-Kruppel family member GLI3)
- Bmp4 (bone morphogenetic protein 4)
- Cpap (centrosome assembly and centriole elongation protein)
- Slc20a2 (solute carrier family 20, member 2)
- Foxe3 (forkhead box E3)
- Eda (ectodysplasin-A)
- Barx2 (BarH-like homeobox 2)
- Chrna3 (cholinergic receptor, nicotinic, alpha polypeptide 3)
- Atf4 (activating transcription factor 4)
- Eif3f (eukaryotic translation initiation factor 3, subunit F)
- Ache (acetylcholinesterase)

Set: MP_EYELIDS_FAIL_TO_OPEN
eyes remain shut when eyelids are expected to be open
Exact source: MP:0005176
